Organism: Mus musculus
Source: Mouse Genome Informatics, Mammalian Phenotype annotations of single-gene genotypes

Genes whose perturbation gives this phenotype (100):
- Slc23a1 (solute carrier family 23 (nucleobase transporters), member 1): Slc23a1<tm1Mlev>/Slc23a1<tm1Mlev> PMID:20200446
- Nos3 (nitric oxide synthase 3, endothelial cell): Nos3<tm1Plh>/Nos3<tm1Plh> PMID:9607805
- Eif4e1b (eukaryotic translation initiation factor 4E family member 1B): Eif4e1b<em1Dean>/Eif4e1b<+> PMID:37257918; Eif4e1b<em2Dean>/Eif4e1b<em2Dean> PMID:37257918; Eif4e1b<em3Dean>/Eif4e1b<em3Dean> PMID:37257918
- Eif2ak4 (eukaryotic translation initiation factor 2 alpha kinase 4): Eif2ak4<tm1Drc>/Eif2ak4<tm1Drc> PMID:12215525
- Crh (corticotropin releasing hormone): Crh<tm1Maj>/Crh<tm1Maj> PMID:7830793; Crh<tm2.2Maj>/Crh<tm2.2Maj> PMID:27595593
- Pla2g4a (phospholipase A2, group IVA (cytosolic, calcium-dependent)): Pla2g4a<tm1Jvb>/Pla2g4a<tm1Jvb> PMID:9403693
- Uchl1 (ubiquitin carboxy-terminal hydrolase L1): Uchl1<tm1Dgen>/Uchl1<tm1Dgen> PMID:39667488
- Zcchc8 (zinc finger, CCHC domain containing 8): Zcchc8<em1Sgao>/Zcchc8<em1Sgao> PMID:31747613
- G0s2 (G0/G1 switch gene 2): G0s2<tm1(KOMP)Vlcg>/G0s2<tm1(KOMP)Vlcg> PMID:24556704
- Nos1 (nitric oxide synthase 1, neuronal): Nos1<tm1Plh>/Nos1<tm1Plh> PMID:10479702
- Sprn (shadow of prion protein): Sprn<em1Jvt>/Sprn<em1Jvt> PMID:32317725
- Dppa3 (developmental pluripotency-associated 3): Dppa3<tm1Masu>/Dppa3<tm1Masu> PMID:14654002
- hl (hair loss): hl/hl PMID:13715315
- a (nonagouti): a<m>/a PMID:640377; A<iapy>/? PMID:7926745; A<y>/A<y>
- Cuzd1 (CUB and zona pellucida-like domains 1): Cuzd1<tm1Bag>/Cuzd1<tm1Bag> PMID:28278176
- Grb7 (growth factor receptor bound protein 7): Grb7<tm1d(EUCOMM)Wtsi>/Grb7<tm1d(EUCOMM)Wtsi> PMID:38140940
- Tmprss6 (transmembrane serine protease 6): Tmprss6<tm1Dgen>/Tmprss6<+> PMID:20200349
- Nlrp2 (NLR family, pyrin domain containing 2): Nlrp2<tm1a(KOMP)Wtsi>/Nlrp2<tm1a(KOMP)Wtsi> PMID:28317850; Nlrp2<tm1.2Itl>/Nlrp2<tm1.2Itl> PMID:27881734
- Khdc3: Khdc3<tm1Dean>/Khdc3<tm1Dean> PMID:19376971
- Inha (inhibin alpha): Inha<em1Crah>/Inha<em1Crah> PMID:35255139; Inha<em1Crah>/Inha<+> PMID:35255139
- Cdc20 (cell division cycle 20): Cdc20<Gt(XE368)Byg>/Cdc20<tm1Jvd> PMID:20941357
- Cnr1 (cannabinoid receptor 1): Cnr1<tm1Zim>/Cnr1<tm1Zim> PMID:18833324
- Zbed3 (zinc finger, BED type containing 3): Zbed3<tm1.1Lil>/Zbed3<tm1.1Lil> PMID:28992324
- Cblif (cobalamin binding intrinsic factor): Cblif<tm1a(KOMP)Wtsi>/Cblif<tm1a(KOMP)Wtsi> PMID:27329747
- Mirc19: Mirc19<tm1.1Kcho>/Mirc19<tm1.1Kcho> PMID:21057503
- Atp7b (ATPase, copper transporting, beta polypeptide): Atp7b<tx-J>/Atp7b<tx-J>; Atp7b<tx>/Atp7b<tx> PMID:11085952
- Lepr (leptin receptor): Lepr<db>/Lepr<+> PMID:25353183
- Csf2 (colony stimulating factor 2 (granulocyte-macrophage)): Csf2<tm1Ard>/Csf2<tm1Ard> PMID:9915988
- Trp73 (transformation related protein 73): Trp73<tm1Mak>/Trp73<tm1Mak> PMID:18805989
- Nme1 (NME/NM23 nucleoside diphosphate kinase 1): Nme1<tm1Jyd>/Nme1<tm1Jyd> PMID:12848338
- Mthfd1 (methylenetetrahydrofolate dehydrogenase (NADP+ dependent), methenyltetrahydrofolate cyclohydrolase, formyltetrahydrofolate synthase): Mthfd1<tm1.1Rzn>/Mthfd1<+> PMID:23704330
- Rasa3 (RAS p21 protein activator 3): Rasa3<scat>/Rasa3<scat> PMID:8334700; Rasa3<scat>/Rasa3<+> PMID:8334700
- Zar1 (zygote arrest 1): Zar1<tm1Zuk>/Zar1<tm1Zuk> PMID:12539046; Zar1<em1Hyfn>/Zar1<em1Hyfn> PMID:31598710
- Ube2q1 (ubiquitin-conjugating enzyme E2Q family member 1): Ube2q1<tm1Grz>/Ube2q1<tm1Grz> PMID:23108111
- Apela (apelin receptor early endogenous ligand): Apela<tm1.2Brre>/Apela<tm1.2Brre> PMID:28663440; Apela<tm1.2Brre>/Apela<+> PMID:28663440
- Pabpn1l (poly(A)binding protein nuclear 1-like): Pabpn1l<em1Hyfn>/Pabpn1l<em1Hyfn> PMID:32558204
- Atox1 (antioxidant 1 copper chaperone): Atox1<Gt(IRESBetageo)3Pgr>/Atox1<Gt(IRESBetageo)3Pgr> PMID:11391006
- Bloc1s6 (biogenesis of lysosomal organelles complex-1, subunit 6, pallidin): Bloc1s6<pa>/Bloc1s6<pa> PMID:133823
- Gja1 (gap junction protein, alpha 1): Gja1<tm2(Gjb1)Kwi>/Gja1<+> PMID:10996788
- Oas1d (2'-5' oligoadenylate synthetase 1D): Oas1d<tm1Zuk>/Oas1d<tm1Zuk> PMID:15899864
- Etnk2 (ethanolamine kinase 2): Etnk2<tm1Mkar>/Etnk2<tm1Mkar> PMID:16861741
- Foxb1 (forkhead box B1): Foxb1<tm1Pgr>/Foxb1<tm1Pgr> PMID:9409663
- G3bp1 (G3BP stress granule assembly factor 1): G3bp1<tm1Tazi>/G3bp1<+> PMID:16166649
- Hormad1 (HORMA domain containing 1): Hormad1<tm1Kura>/Hormad1<tm1Kura> PMID:22530760
- Kdm1b (lysine (K)-specific demethylase 1B): Kdm1b<tm1.1Tche>/Kdm1b<tm1.1Tche> PMID:19727073
- Eif4h (eukaryotic translation initiation factor 4H): Eif4h<Gt(Ex279)Byg>/Eif4h<Gt(Ex279)Byg> PMID:22234171
- Kpna6 (karyopherin subunit alpha 6): Kpna6<tm1Bdr>/Kpna6<tm1Bdr> PMID:21479251
- Mre11a (MRE11A homolog A, double strand break repair nuclease): Mre11a<tm1Jpt>/Mre11a<tm1Jpt> PMID:14690604
- Slc30a4 (solute carrier family 30 (zinc transporter), member 4): Slc30a4<lm>/Slc30a4<lm> PMID:619449
- Slc11a2 (solute carrier family 11 (proton-coupled divalent metal ion transporters), member 2): Slc11a2<mk>/Slc11a2<mk> PMID:5427253
- Nlrp4f (NLR family, pyrin domain containing 4F): Nlrp4f<em1Lil>/Nlrp4f<em1Lil> PMID:31575650
- Supv3l1 (suppressor of var1, 3-like 1 (S. cerevisiae)): Supv3l1<tm1Whle>/Supv3l1<+> PMID:22562243
- Ada (adenosine deaminase): Ada<tm1Mw>/Ada<tm1Mw> PMID:25538227
- Adipoq (adiponectin, C1Q and collagen domain containing): Adipoq<tm1Pesch>/Adipoq<tm1Pesch> PMID:25590242
- Phex (phosphate regulating endopeptidase homolog, X-linked): Phex<Hyp>/Phex<Hyp> PMID:14751570
- Haao (3-hydroxyanthranilate 3,4-dioxygenase): Haao<em1Dunw>/Haao<em1Dunw> PMID:28792876
- Prl7b1 (prolactin family 7, subfamily b, member 1): Prl7b1<tm1(KOMP)Vlcg>/Prl7b1<tm1(KOMP)Vlcg> PMID:26985002
- Slc39a3 (solute carrier family 39 (zinc transporter), member 3): Slc39a3<tm1Gka>/Slc39a3<tm1Gka> PMID:15964816
- Tshr (thyroid stimulating hormone receptor): Tshr<hyt-2J>/Tshr<hyt-2J>
- Nemp1 (nuclear envelope integral membrane protein 1): Nemp1<em1Hmc>/Nemp1<em1Hmc> PMID:32923640
- Zfp57 (zinc finger protein 57): Zfp57<tm1.1Xjli>/Zfp57<tm1.1Xjli> PMID:18854139
- Rbp2 (retinol binding protein 2, cellular): Rbp2<tm1Eli>/Rbp2<tm1Eli> PMID:12138113
- Dppa4 (developmental pluripotency associated 4): Dppa4<tm1.1Hjf>/Dppa4<tm1.1Hjf> PMID:19332562; Dppa4<tm1.2Reik>/Dppa4<+> PMID:34931676
- Axin1 (axin 1): Axin1<Fu>/Axin1<+> PMID:17246824; Axin1<Fu>/Axin1<Fu> PMID:17246824
- Plgrkt (plasminogen receptor, C-terminal lysine transmembrane protein): Plgrkt<tm1Lmls>/Plgrkt<tm1Lmls> PMID:27714956
- Csn2 (casein beta): Csn2<tm1Psim>/Csn2<tm1Psim> PMID:8016126
- Clspn (claspin): Clspn<tm1(KOMP)Vlcg>/Clspn<+> PMID:36240068
- Clp1 (CLP1, cleavage and polyadenylation factor I subunit): Clp1<tm1.1Pngr>/Clp1<tm1.1Pngr> PMID:23474986
- Gpr3 (G-protein coupled receptor 3): Gpr3<tm1Cled>/Gpr3<tm1Cled> PMID:15956199
- Zscan10 (zinc finger and SCAN domain containing 10): Zscan10<Gt(285B6)1.1Cmhd>/Zscan10<Gt(285B6)1.1Cmhd> PMID:25111779
- Afap1 (actin filament associated protein 1): Afap1<tm1.2Ycho>/Afap1<tm1.2Ycho> PMID:25043309
- Hsf2 (heat shock factor 2): Hsf2<tm1Mmr>/Hsf2<tm1Mmr> PMID:12032072
- Bsx (brain specific homeobox): Bsx<tm1Aoh>/Bsx<tm1Aoh> PMID:17485440; Bsx<tm2Aoh>/Bsx<tm2Aoh> PMID:17485440
- Ldlr (low density lipoprotein receptor): Ldlr<tm1Her>/Ldlr<tm1Her> PMID:19073773
- Airn (antisense Igf2r RNA): Airn<tm2.1Dpb>/Airn<tm2.1Dpb> PMID:22396659
- Kynu (kynureninase): Kynu<em1Dunw>/Kynu<em1Dunw> PMID:28792876
- Nlrp14 (NLR family, pyrin domain containing 14): Nlrp14<em1Gfan>/Nlrp14<em1Gfan> PMID:36539615
- Ptgs1 (prostaglandin-endoperoxide synthase 1): Ptgs1<tm1Unc>/Ptgs1<tm1Unc> PMID:18833324
- Itgb3 (integrin beta 3): Itgb3<tm1Hyn>/Itgb3<tm1Hyn> PMID:16317099
- Pmm2 (phosphomannomutase 2): Pmm2<tm1Cthl>/Pmm2<tm1Cthl> PMID:16847317
- Prl7d1 (prolactin family 7, subfamily d, member 1): Prl7d1<em1Liga>/Prl7d1<em1Liga> PMID:31012985
- Il11ra1 (interleukin 11 receptor subunit alpha 1): Il11ra1<tm2Gos>/Il11ra1<tm2Gos> PMID:9679067
- Slc39a4 (solute carrier family 39 (zinc transporter), member 4): Slc39a4<tm1Gka>/Slc39a4<+> PMID:17483098
- Rras2 (RAS oncogene related 2): Rras2<Gt(OST361011)Lex>/Rras2<Gt(OST361011)Lex> PMID:19561613; Rras2<Gt(OST361011)Lex>/Rras2<+> PMID:19561613
- Leat1 (lncRNA Efnb2 associated transcript 1): Leat1<Tg(Tyr)442Ove>/Leat1<Tg(Tyr)442Ove> PMID:31830612
- Nlrp5 (NLR family, pyrin domain containing 5): Nlrp5<tm1Zbt>/Nlrp5<tm1Zbt> PMID:11062459
- Nfia (nuclear factor I/A): Nfia<tm1Rmg>/Nfia<+> PMID:10518556
- Tm9sf5 (transmembrane 9 superfamily member 5): Tm9sf5<em1Dzha>/Tm9sf5<em1Dzha> PMID:34635817
- Rnf114 (ring finger protein 114): Rnf114<em1Nju>/Rnf114<em1Nju> PMID:34104941
- H1f1 (H1.1 linker histone, cluster member): H1f1<em1Ibbr>/H1f1<em1Ibbr> PMID:37062716
- Slc30a2 (solute carrier family 30 (zinc transporter), member 2): Slc30a2<tm1Kgna>/Slc30a2<tm1Kgna> PMID:25851903
- Fau (FAU ubiquitin like and ribosomal protein S30 fusion): Fau<tm1.1Smoc>/Fau<+> PMID:26031240
- Ooep (oocyte expressed protein): Ooep<Gt(139A2)Cmhd>/Ooep<Gt(139A2)Cmhd> PMID:18804437; Ooep<tm1Miya>/Ooep<tm1Miya> PMID:20590823
- Btg4 (BTG anti-proliferation factor 4): Btg4<em1Hyfn>/Btg4<em1Hyfn> PMID:27065194; Btg4<em2Hyfn>/Btg4<em2Hyfn> PMID:27065194; Btg4<em1Hyfn>/Btg4<em3Hyfn> PMID:27065194
- Bub1 (BUB1, mitotic checkpoint serine/threonine kinase): Bub1<Gt(XG453)Byg>/Bub1<+> PMID:19117986
- Dlg4 (discs large MAGUK scaffold protein 4): Dlg4<tm1.1Tdoi>/Dlg4<tm1.1Tdoi> PMID:23268962
- Anxa10 (annexin A10): Anxa10<em1Siag>/Anxa10<em1Siag> PMID:27881083; Anxa10<em1Siag>/Anxa10<+> PMID:27881083
- Hba (hemoglobin alpha chain complex): Hba<th-J>/Hba<+> PMID:7580867
- Om (ovum mutant): Om/Om<+> PMID:4431024
- Neat1 (nuclear paraspeckle assembly transcript 1 (non-protein coding)): Neat1<tm1.1Shna>/Neat1<tm1.1Shna> PMID:25316907

Phenotype: maternal effect
expression of a phenotypic trait in a female animal's offspring that is dependent on the maternal genotype
Identifier: MP:0003718
Parent terms: is a cellular phenotype
